Organism: Drosophila melanogaster
Source: Gene Ontology annotations
Aspect: biological process
Evidence codes: IBA biological aspect of ancestor; IEA electronic annotation

Genes annotated directly (1):
- AMPdeam (AMP deaminase): involved in, IBA; IEA

Further genes annotated to more specific terms (7):
Prat Gart Prat2 Adsl Pfas CG11089 Paics

GO term: IMP biosynthetic process
The chemical reactions and pathways resulting in the formation of IMP, inosine monophosphate.
Identifier: GO:0006188
Synonyms: IMP anabolism; IMP biosynthesis; IMP formation; IMP synthesis
Parent terms: is a purine ribonucleotide biosynthetic process; is a purine ribonucleoside monophosphate biosynthetic process; is a IMP metabolic process
Child terms with annotated genes: 'de novo' IMP biosynthetic process (7); IMP salvage (1)
